# PMC11032202__F3

Organism: Homo sapiens
Source: Harmonizome dataset PFOCR Pathway Figure Associations 2024
Set type: pathway
Association: protein-pathway associations extracted from figures in published literature
Measurement: association by literature curation

Oncogenes versus tumour suppressor genes in glioblastoma (Pathway Figure Optical Character Recognition, )

Genes (8):
CDKN2A, EGFR, MYC, NF1, PIK3CA, PTEN, RB1, TP53

Study: PMC11032202
Link: https://pfocr.wikipathways.org/figures/PMC11032202__F3.html
